# negative regulation of intracellular signal transduction

Organism: Homo sapiens
Source: Harmonizome dataset GO Biological Process Annotations 2023
Set type: biological process
Association: gene-biological process associations from curated gene annotations
Measurement: association by literature curation

Any process that stops, prevents or reduces the frequency, rate or extent of intracellular signal transduction. (Gene Ontology, GO_1902532)

Genes (232):
ABCA7, ADGRG3, ADIPOQ, ADIPOR1, AIM2, AJUBA, AKT1S1, APLNR, ARHGAP12, ARHGAP25, ARRB2, ATP2B4, BANK1, BCL2, BCL2L1, BCL2L2, BMAL1, BMP7, C1QTNF3, CACTIN, CARD19, CARD8, CASC2, CASP8, CAV1,
CAV3, CCDC22, CCN3, CD22, CD2AP, CDC34, CGNL1, CIB1, CILP, CIT, CPNE1, CYLD, CYRIB, DAB2IP, DAG1, DDIT3, DDIT4, DDX3X, DEPDC5, DEPTOR, DGKD, DGKG, DLG5, DRD2, DRD3,
DUSP1, DUSP13B, DUSP16, DUSP2, DUSP26, DUSP29, DUSP3, DUSP4, DUSP5, DUSP6, DUSP7, DUSP8, DUSP9, ENDOG, EPHA2, EPM2A, ESR1, FAM89B, FLCN, FNIP1, GPD1L, GPER1, GSK3A, GSTP1, HAPSTR1,
HDAC9, HERPUD1, HLA-G, HYAL2, IFI35, IGF1R, INPP5K, IRGM, ITPR1, LILRB4, LIMD1, LRP1, LYN, MAGI2, MAP2K3, MAPK14, MAPKAPK5, MAPKBP1, MARK3, MDM2, MGRN1, MINAR1, MKRN2, MMP9, MSTN,
MUL1, MYADM, MYO1C, NDUFA13, NDUFS3, NF1, NHERF1, NHERF4, NLRC3, NLRP12, NLRP2, NLRP3, NLRX1, NOC2L, NOL3, NOP53, NPRL2, NPRL3, NR1D1, NR1H4, NUAK1, NUAK2, OTUD3, OTUD7B, P2RX7,
PBLD, PDCD6, PDE10A, PDE11A, PDE2A, PDE3A, PDE3B, PDE4D, PEBP1, PER1, PHLDA3, PHLPP1, PIK3CB, PIK3IP1, PIK3R2, PINK1, PKHD1, PLAUR, PLEK, PLEKHA1, PPARA, PPARG, PPEF2, PPIF, PPM1A,
PPM1B, PPM1N, PPP2CA, PPP2R1A, PRDM15, PRKAA1, PRKAA2, PSMD10, PTEN, PTPRJ, PYCARD, PYDC2, RACK1, RELA, RFFL, RHOH, RIOK3, RIPK1, RNF34, RORA, RPS6KA1, RTKN2, SFRP5, SH2B3, SH3BP1,
SH3BP4, SHANK2, SIRT1, SLA2, SLC24A4, SLC2A10, SLC39A8, SLIT2, SORD, SPI1, SPRED1, SPRED2, SPRED3, SPRY3, SRC, STAMBP, STAT1, STYXL2, TANK, TBC1D7, THBS1, TIPE1, TLE1, TMEM127, TMSB4X,
TNFAIP3, TNIP1, TNIP3, TREM2, TRIM15, TRIM39, TRIM40, TRIM59, TRIM60, TSC1, TSC2, TSPAN6, TSSK1B, TSSK2, TSSK3, TSSK6, TWIST1, UACA, UBE2B, UBR1, UBR2, URI1, USP10, USP20, VEPH1,
VGLL4, WTIP, WWC1, WWC2, WWC3, ZC3H12A, ZMYND11

Link: http://amigo.geneontology.org/amigo/term/GO_1902532
